Organism: Rattus norvegicus
Source: Gene Ontology annotations
Aspect: biological process
Evidence codes: IBA biological aspect of ancestor; IDA direct assay; IEA electronic annotation; IMP mutant phenotype; ISO sequence orthology; ISS sequence or structural similarity; NAS non-traceable author statement; TAS traceable author statement

Genes annotated directly (17):
- Fyn (FYN proto-oncogene, Src family tyrosine kinase): involved in, TAS PMID:12736333
- Cln3 (CLN3 lysosomal/endosomal transmembrane protein, battenin): acts upstream of or within, ISO
- Camk2a (calcium/calmodulin-dependent protein kinase II alpha): involved in, IDA PMID:12223541
- Cdk5r1 (cyclin-dependent kinase 5 regulatory subunit 1): involved in, IDA PMID:12223541
- Grin3b: involved in, IDA PMID:11823786; IBA
- Grin2d: involved in, IDA PMID:19793963
- Grin3a: involved in, IBA
- Gria1: involved in, NAS PMID:30872532
- Ptk2b (protein tyrosine kinase 2 beta): involved in, IMP (part of response to ischemia) PMID:15814199
- Atp1a3 (ATPase Na+/K+ transporting subunit alpha 3): acts upstream of or within, ISO
- Grin2c: involved in, IDA PMID:19793963
- Gria2: involved in, NAS PMID:30872532; ISS; ISO
- Grin2b: involved in, IDA PMID:19793963; ISS
- App (amyloid beta precursor protein): acts upstream of or within, ISO | involved in, ISS
- Grik1: involved in, IDA PMID:17395219
- Grin1: acts upstream of or within, ISO | involved in, IDA PMID:19793963; IBA; ISS; ISO
- Grin2a: involved in, IDA PMID:19793963; ISS

Genes annotated directly: involved in, IEA (8):
- Gria3
- Gria4
- Grid1
- Grid2
- Grik2
- Grik3
- Grik4
- Grik5

Complexes and other annotated entities (18):
- GluA1-GluA2 AMPA receptor complex: involved in, NAS PMID:30872532
- GluK1 glutamate ionotropic kainate-type receptor complex: involved in, IEA
- GluK1-GluK2 glutamate ionotropic kainate-type receptor complex: involved in, IEA
- GluK1-GluK2-GluK3-GluK5 glutamate ionotropic kainate-type receptor complex: involved in, IEA
- GluK1-GluK2-GluK5 glutamate ionotropic kainate-type receptor complex: involved in, IEA
- GluK1-GluK3 glutamate ionotropic kainate-type receptor complex: involved in, IEA
- GluK1-GluK3-GluK5 glutamate ionotropic kainate-type receptor complex: involved in, IEA
- GluK1-GluK5 glutamate ionotropic kainate-type receptor complex: involved in, IEA
- GluK2 glutamate ionotropic kainate-type receptor complex: involved in, IEA
- GluK2-GluK3 glutamate ionotropic kainate-type receptor complex: involved in, IEA
- GluK2-GluK5 glutamate ionotropic kainate-type receptor complex: involved in, IEA
- GluK3 glutamate ionotropic kainate-type receptor complex: involved in, IEA
- GluK3-GluK5 glutamate ionotropic kainate-type receptor complex: involved in, IEA
- NMDA receptor complex, GluN1-GluN2A: involved in, IDA PMID:19793963
- NMDA receptor complex, GluN1-GluN2A-GluN2B: involved in, ISS
- NMDA receptor complex, GluN1-GluN2B: involved in, IDA PMID:19793963
- NMDA receptor complex, GluN1-GluN2C: involved in, IDA PMID:19793963
- NMDA receptor complex, GluN1-GluN2D: involved in, IDA PMID:19793963

Further genes annotated to more specific terms (9):
- Dlg4 (discs large MAGUK scaffold protein 4)
- Plp1 (proteolipid protein 1)
- Dorip1 (dopamine receptor interacting protein 1)
- Mef2c (myocyte enhancer factor 2C)
- Shank1 (SH3 and multiple ankyrin repeat domains 1)
- Nrxn1 (neurexin 1)
- Nlgn1 (neuroligin 1)
- Adrb2 (adrenoceptor beta 2)
- Rasd1 (ras related dexamethasone induced 1)

GO term: ionotropic glutamate receptor signaling pathway
The series of molecular signals initiated by glutamate binding to a glutamate receptor on the surface of the target cell, followed by the movement of ions through a channel in the receptor complex, and ending with the regulation of a downstream cellular process, e.g. transcription.
Identifier: GO:0035235
Synonyms: ionotropic glutamate receptor signalling pathway
Parent terms: is a glutamate receptor signaling pathway; is a ligand-gated ion channel signaling pathway
Child terms with annotated genes: NMDA selective glutamate receptor signaling pathway (6); AMPA selective glutamate receptor signaling pathway (6)
